PRKG2
Homo sapiens, Enrichr library KEA 2015

Set type: substrates of a kinase
Resource: http://amp.pharm.mssm.edu/Enrichr

Genes (9):
VASP, PRKG1, LASP1, CFTR, PRKG2, PTS, HCN2, PLCB3, NOS3
